Disease: HFE-Associated Hereditary Hemochromatosis
Species: Homo sapiens
Database: DisGeNET, all sources
UMLS: C2827503
Class: Disease or Syndrome

Score 0.1 to 0.3 (1):
TF

Score below 0.1, mostly text-mined (9):
HFE, TFR2, DMRT1, SLC11A2, CCL8, HEPH, CHMP2B, CYBRD1, TMPRSS6
